Organism: Homo sapiens
Source: Harmonizome dataset DISEASES Text-mining Gene-Disease Association Evidence Scores
Set type: disease
Association: gene-disease associations from automated text-mining of biomedical literature
Measurement: association by text-mining

Genes (20):
APOLD1, GRHL1, ZNF135, MBL2, ENG, MAPK1, PMS2, IL10, SMUG1, MMP7, NRAS, MSH6, KRAS, IL5, HRAS, KRT20, MSH2, IL6, MLH1, FASLG

Set: rectosigmoid cancer
